positive regulation of cytoskeleton organization
Rattus norvegicus, Gene Ontology annotations

Any process that activates or increases the frequency, rate or extent of the formation, arrangement of constituent parts, or disassembly of cytoskeletal structures.

Identifier: GO:0051495
Synonyms: positive regulation of cytoskeleton organisation; up regulation of cytoskeleton organization; up-regulation of cytoskeleton organization; upregulation of cytoskeleton organization
Parent terms: is a positive regulation of organelle organization; is a regulation of cytoskeleton organization
Regulates: positively regulates cytoskeleton organization
Child terms with annotated genes: positive regulation of actin filament depolymerization (14); positive regulation of actin filament polymerization (52); positive regulation of intermediate filament depolymerization (1); positive regulation of microtubule polymerization or depolymerization (40); positive regulation of actin filament bundle assembly (70); positive regulation of centriole replication (11); positive regulation of actin nucleation (13); positive regulation of sarcomere organization (6); positive regulation of spindle assembly (5)
Aspect: biological process
Evidence codes: IDA direct assay; IEA electronic annotation; IMP mutant phenotype; ISO sequence orthology

Genes annotated directly (6):
- Add3 (adducin 3): involved in, IMP PMID:32029431
- Evl (Enah/Vasp-like): involved in, IEA
- Katnbl1 (katanin regulatory subunit B1 like 1): involved in, ISO
- P2rx7 (purinergic receptor P2X 7): involved in, IDA PMID:12857854
- Pfdn2 (prefoldin subunit 2): involved in, ISO
- Plxna3 (plexin A3): involved in, IEA; ISO

Further genes annotated to more specific terms (192):
Limch1, Cav1, Nckap1l, Numa1, Baiap2l1, Actn2, Rock2, Ppm1e, Plek, Trpv4, Braf, Arl2, Wnt4, Nes, Gda, Nphs1, Mlst8, Baiap2, Ppm1f, F2rl1, Cdkn1b, Rictor, Stmn2, Lmod1, Ocln,
Prkcq, Dctn1, Mylk3, Mapre1, Ska1, Pfn3, Smad3, Tgfbr1, Bmp10, Ppp1r35, Prkce, Rgcc, Mtor, Dync1h1, Nup62, Cdc42, Tacr1, Aurkb, Cracd, Pxn, Vps4b, Tsc1, Slain1, Snx9, Ccl21,
S100a10, Cep120, Pde4dip, Cttn, Cep295, Synpo, Wdr1, Nck2, Nf2, Katnb1, Lmod2, Gsn, Abi2, Brk1, Magel2, Clip1, Rapgef3, Cfl1, Tesk1, Togaram1, Mapk8, Sdc4, Vasp, Arf6, Flna,
Ccn2, Lima1, Nrp1, Icam1, Ccl24, ENSRNOG00000068258, Bin1, Cdc42ep1, Sh3pxd2b, Tpm1, Ptk2b, Dstn, Swap70, Actr3, Pfn1, Myo1c, Alox15, Fermt2, Rhoa, Hspa1a, Csf3, Ccdc88a, Abl1, Mapt, Ccdc15,
Kiss1r, Dlg1, Synpo2, Pdlim4, Cfl2, Cx3cl1, Tac1, Whamm, Id1, Mapk15, Map1b, Akap9, Rps3, Trim27, Myoc, Nck1, Spag5, Ccl11, Cdk5rap2, Cyfip1, Mtss1, Sema5a, Bag4, Vil1, Epha1,
Plk4, Scin, Pycard, C3h15orf62, Git1, Pfn2, Prkd1, Cpap, Rps3l1, Synpo2l, Apoa1, Psrc1, Tgfb3, Ep300, Arhgef10, LOC102551431, Fchsd1, Stil, Carmil1, Drg1, Mecp2, Limk1, Apc, Gpsm2, Nav3,
Cav3, Nox4, Pak1, Arhgef10l, Nckap1, Pdxp, Rhoc, Carmil2, Fchsd2, Edn1, Fmn1, Gpr65, Kirrel1, Cdc42ep4, Washc2c, Fer, Serpinf2, Lpar1, Mk1, Htr1a, Slain2, Sorbs3, Fhod3, Poc1b, Fes,
Ckap5, Wasf3, Itgb1bp1, Cdc42ep2, Grb2, Mrtfa, Spast, Fhod1, Cd47, Hspa1b, Prox1, Wasf1, Ankrd53, Arpc2, Rac1, Sass6, Map3k1
